# distal arthrogryposis type 1

Organism: Homo sapiens
Source: Alliance of Genome Resources disease annotations
Evidence codes: IEA electronic annotation

A distal arthrogryposis characterized by autosomal domiant inheritance of contractures of the distal regions of the hands and feet with no facial involvement or other anomalies.

Associated genes (10):
- MYH1 (myosin heavy chain 1): implicated via orthology, IEA based on Mhc (Dme)
- MYH13 (myosin heavy chain 13): implicated via orthology, IEA based on Mhc (Dme)
- MYH15 (myosin heavy chain 15): implicated via orthology, IEA based on Mhc (Dme)
- MYH2 (myosin heavy chain 2): implicated via orthology, IEA based on Mhc (Dme)
- MYH3 (myosin heavy chain 3): implicated via orthology, IEA based on Mhc (Dme)
- MYH4 (myosin heavy chain 4): implicated via orthology, IEA based on Mhc (Dme)
- MYH6 (myosin heavy chain 6): implicated via orthology, IEA based on Mhc (Dme)
- MYH7 (myosin heavy chain 7): implicated via orthology, IEA based on Mhc (Dme)
- MYH7B (myosin heavy chain 7B): implicated via orthology, IEA based on Mhc (Dme)
- MYH8 (myosin heavy chain 8): implicated via orthology, IEA based on Mhc (Dme)

Further genes annotated to more specific terms (3):
- TPM2 (tropomyosin 2)
- MYL11 (myosin light chain 11)
- MYBPC1 (myosin binding protein C1)

Identifier: DOID:0111596
Synonyms: AMCD1; DA1; digitotalar dysmorphism; distal arthrogryposis multiplex congenita, type 1; distal arthrogryposis multiplex congenita, type I; hereditary ulnar drift
Parent terms: is a distal arthrogryposis; is a Congenital Foot Deformities; is a Congenital Hand Deformities
Child terms with annotated genes: distal arthrogryposis type 1A (2); distal arthrogryposis type 1B (1); distal arthrogryposis type 1C (1)
